Organism: Sus scrofa
Source: Gene Ontology annotations
Aspect: biological process
Evidence codes: IEA electronic annotation; ISS sequence or structural similarity

Genes annotated directly (1):
- FITM2 (fat storage inducing transmembrane protein 2): involved in, IEA; ISS

Further genes annotated to more specific terms (5):
MMUT, ABCD1, NUDT19, NUDT7, NUDT8

GO term: fatty-acyl-CoA catabolic process
The chemical reactions and pathways resulting in the breakdown of a fatty-acyl-CoA, any derivative of coenzyme A in which the sulfhydryl group is in thiolester linkage with a fatty-acyl group.
Identifier: GO:0036115
Synonyms: fatty-acyl-CoA breakdown; fatty-acyl-CoA catabolism; fatty-acyl-CoA degradation
Parent terms: is a fatty-acyl-CoA metabolic process; is a sulfur compound catabolic process; is a purine-containing compound catabolic process; is a nucleoside phosphate catabolic process; is a fatty acid derivative catabolic process
Child terms with annotated genes: very long-chain fatty-acyl-CoA catabolic process (1); medium-chain fatty-acyl-CoA catabolic process (3); butyryl-CoA catabolic process (3); propionyl-CoA catabolic process (3)
